Organism: Canis lupus familiaris
Source: Gene Ontology annotations
Aspect: biological process
Evidence codes: IEA electronic annotation; ISS sequence or structural similarity

Genes annotated directly (3):
- MYH9 (myosin heavy chain 9): involved in, IEA; ISS
- NKD2 (NKD inhibitor of WNT signaling pathway 2): involved in, IEA
- STX11 (syntaxin 11): involved in, IEA

Further genes annotated to more specific terms (8):
- A0A8I3RTL1
- SNAP23 (synaptosome associated protein 23)
- SNAP25 (synaptosome associated protein 25)
- SNAP29 (synaptosome associated protein 29)
- SNAP47 (synaptosome associated protein 47)
- STX19 (syntaxin 19)
- STX1B (syntaxin 1B)
- STX2 (syntaxin 2)

GO term: vesicle fusion to plasma membrane
Fusion of the membrane of a vesicle with the plasma membrane, thereby releasing its contents into the extracellular space.
Identifier: GO:0099500
Parent terms: is a vesicle fusion; is a exocytic process
Child terms with annotated genes: synaptic vesicle fusion to presynaptic active zone membrane (9)
